Organism: Xenopus laevis
Source: Gene Ontology annotations
Aspect: molecular function
Evidence codes: IEA electronic annotation

Genes annotated directly: enables, IEA (5):
- cyb5r2.L (cytochrome b5 reductase 2 L homeolog)
- cyb5r2.S (cytochrome b5 reductase 2 S homeolog)
- cyb5r3.L (cytochrome b5 reductase 3 L homeolog)
- cyb5r3.S (cytochrome b5 reductase 3 S homeolog)
- cyb5r4.S (cytochrome b5 reductase 4 S homeolog)

GO term: cytochrome-b5 reductase activity, acting on NADH
Catalysis of the reaction: 2 Fe(III)-[cytochrome b5] + NADH = 2 Fe(II)-[cytochrome b5] + NAD+ + H+.
Identifier: GO:0090524
Parent terms: is a cytochrome-b5 reductase activity, acting on NAD(P)H
